Transcription factor: TGIF2LX (TGFB induced factor homeobox 2 like X-linked)
Species: Homo sapiens
Database: ChEA3, GTEx co-expression library
Content: the 300 genes whose expression follows the factor's most closely across GTEx samples

Co-expressed genes (300):
CBLL2, CYLC1, FAM47B, UBE2DNL, DDX53, CPXCR1, ZCCHC13, ARL13A, CT83, H2AP, ACRV1, PPP1R2C, LINC02369, CXorf66, TSGA13, LINC00658, CASC16, LINC00301, CABYR, AKAP14, LINC00347, SPATA16, FAM47C, C1orf185, ASB17,
GTSF1, ADAD1, DEUP1, FAM47A, TGIF2LY, SPACA1, PDCL2, CCDC54, INSL6, CNBD1, SPATA19, SUN5, LINC00927, EQTN, FBXO24, BTG4, ZBTB20-AS1, LYZL1, SPATA4, SPACA7, LINC02492, IGSF11-AS1, MS4A5, PPP1R2B, DDI1,
GK2, LYZL2, CCER1, SUN3, SPATA31G1, KCNU1, TTC29, MIR663AHG, CHCT1, TPD52L3, PABPC3, TEX55, CALR3, CFAP97D1, KIF2B, PSD2-AS1, ADAM32, IZUMO2, NT5C1B, SPATA32, C11orf65, FAM221B, FANCD2OS, ROPN1B, ZPBP,
LEMD1, ADAM29, ROPN1L, DIAPH3-AS1, TULP2, TSBP1, CATSPERT, C4orf17, PGK2, TMCO5A, TMCO2, CIMIP4, CATSPERZ, BOD1L2, SPATA17, DAB1-AS1, SLIT2-IT1, TCP11, LINC01350, CATSPERH, SOX30, HMGB4, RPL10L, SSMEM1, CT62,
RNF133, CCIN, ROPN1, LRRC18, FAM217A, C9orf153, ADAM30, RNASE11, RGSL1, ADIG, SPATA31F1, PRSS54, CFAP206, C20orf141, PRSS37, TXNDC8, TBATA, FNDC11, LINC01539, CIMIP7, LINC01095, PP2D1, GARIN1B, ERICH2, TMEM270,
PPP3R2, TTTY12, TSACC, ACTRT3, TEX56P, FAM170A, CFAP184, TMEM210, CCDC87, CCDC89, SPACA3, MPC1L, ZC3H11D, RFPL3S, PDHA2, ADAM18, CDIPTOSP, GARIN3, EFCAB6, LINC00851, RNF148, MAEL, SAXO1, FAM186B, BPIFA3,
PIPSL, ZNRF4, LARGE-AS1, TEKT3, GARIN2, TCP10L, PWRN2, MBD3L1, SPA17, LINC00635, GK3, PLCZ1, AKAP4, FSCB, SLC9B1, SMAD1-AS2, CAPZA3, MS4A6E, LINC01304, LYZL4, ZFAND4, DRC5, AKAP3, ODF2, SPATA46,
C10orf120, SLCO6A1, CCDC182, MISFA, RIBC1, TEX38, SPATS1, FTMT, C12orf42, SPMIP3, ETDB, PRKACG, PIH1D2, KLHL10, CCDC27, CDKN3, MLF1, PFN4, SPACA4, ATXN3L, IL13, CYLC2, ACTL7A, ERICH6, RNF32,
CCDC7, PHACTR2-AS1, TSSK1B, PDZD9, CRPPA-AS1, FREY1, GGN, LINC01760, CCDC83, MCHR2-AS1, DYNLRB2, SPATA33, TTC23L, CCDC196, OAZ3, LINC01584, SPMIP5, CCDC62, LINC01500, PROCA1, RNF113B, LCA5L, SPMAP2, LINC01745, CCDC110,
GTSF1L, MARCHF11, IQCF1, RSPH6A, IQCM, TEX51, ACTL7B, GRM7-AS3, TEX35, PAPOLB, CCDC158, UBL4B, KIRREL3-AS2, C16orf90, LRRC27, NUTM1, GAPDHS, LINC01815, TEKT5, PRSS55, CCDC185, MROH2B, SLC36A3, SPMIP2, ACSBG2,
SPZ1, ODF1, KDM4D, DRICH1, DDX20, ABHD1, RGPD4-DT, MARCHF10, CIMIP2C, GSG1, PRM1, LINC02901, PHF7, CCDC42, C1orf56, TRIML1, LINC01729, F11-AS1, GARIN5A, RPGRIP1, TBC1D21, CMTM2, TIMD4, SEPTIN12, CFAP107,
CFAP210, LINC01676, GALNTL5, CFAP53, SMKR1, TEX36, YBX2, TNP1, C10orf53, UBE2L5, SCP2D1, CRISP2, ACR, C9orf43, GKAP1, TSKS, TMEM239, TRIM42, LINC01723, CCDC116, IQUB, LINC01744, CIMIP2A, IRGC, DRC10
